# LOC401317

Organism: Homo sapiens
Source: LncTarD

Positively regulated targets (1):
- CDKN1A (cyclin dependent kinase inhibitor 1A): Nasopharynx carcinoma, cell cycle(-); PMID 25422887

Negatively regulated targets (4):
- CCNE1 (cyclin E1): Nasopharynx carcinoma, cell cycle(-); PMID 25422887
- PARP1 (poly(ADP-ribose) polymerase 1): Nasopharynx carcinoma, apoptosis process(+); PMID 25422887
- CCND1 (cyclin D1): Nasopharynx carcinoma, cell cycle(-); PMID 25422887
- CASP3 (caspase 3): Nasopharynx carcinoma, apoptosis process(+); PMID 25422887
